Set: histone deacetylase activity, NAD-dependent
Species: Homo sapiens
Database: Harmonizome dataset GO Molecular Function Annotations 2025
Link: http://amigo.geneontology.org/amigo/term/GO:0017136
Set type: molecular function
Association: gene-molecular function associations from curated gene annotations
Measurement: association by literature curation

Genes (7):
SIRT1, SIRT2, SIRT3, SIRT4, SIRT5, SIRT6, SIRT7
